# EDRF1

Organism: Homo sapiens
Source: miEAA, miRTarBase mature

microRNAs (8):
hsa-miR-92a-3p, hsa-miR-21-5p, hsa-miR-215-5p, hsa-miR-32-5p, hsa-miR-192-5p, hsa-miR-1-3p, hsa-miR-30d-5p, hsa-miR-92b-3p
